Organism: Homo sapiens
Source: CellMarker 2.0
Tissue: Bladder
Condition: Muscle-invasive bladder cancer

Marker genes (2):
- SOX2 (SRY-box transcription factor 2): experiment (PMID 34480339)
- SOX9 (SRY-box transcription factor 9): experiment (PMID 34480339)

Cell type: Stem cell, Bladder, Muscle-invasive bladder cancer
Cell Ontology: CL:0000034
Papers: Single-cell RNA sequencing reveals the epithelial cell heterogeneity and invasive subpopulation in human bladder cancer. International journal of cancer 2021 (PMID 34480339)
